# bmp2

Organism: Homo sapiens
Source: Harmonizome dataset GeneRIF Biological Term Annotations
Set type: biological term
Association: gene-biological term associations from literature-supported statements describing functions of genes
Measurement: association by literature curation

bone morphogenetic protein 2. The protein encoded by this gene belongs to the transforming growth factor-beta (TGFB) superfamily. The encoded protein acts as a disulfide-linked homodimer and induces bone and cartilage formation. [provided by RefSeq, Jul 2008] (NCBI Entrez Gene Database, 650)

Genes (133):
- ACVR2A (activin A receptor type 2A)
- ADIPOQ (adiponectin, C1Q and collagen domain containing)
- ADIPOR1 (adiponectin receptor 1)
- AKT1 (AKT serine/threonine kinase 1)
- ASPN (asporin)
- ATF6 (activating transcription factor 6)
- BBS9 (Bardet-Biedl syndrome 9)
- BGLAP (bone gamma-carboxyglutamate protein)
- BGN (biglycan)
- BMP1 (bone morphogenetic protein 1)
- BMP2 (bone morphogenetic protein 2)
- BMP2K (BMP2 inducible kinase)
- BMP4 (bone morphogenetic protein 4)
- BMP5 (bone morphogenetic protein 5)
- BMP6 (bone morphogenetic protein 6)
- BMP7 (bone morphogenetic protein 7)
- BMPR1A (bone morphogenetic protein receptor type 1A)
- BMPR1B (bone morphogenetic protein receptor type 1B)
- BMPR2 (bone morphogenetic protein receptor type 2)
- CALCA (calcitonin related polypeptide alpha)
- CASR (calcium sensing receptor)
- CCN3 (cellular communication network factor 3)
- CCN4 (cellular communication network factor 4)
- CDKN1C (cyclin dependent kinase inhibitor 1C)
- CHRD (chordin)
- CHUK (component of inhibitor of nuclear factor kappa B kinase complex)
- COL1A1 (collagen type I alpha 1 chain)
- COL2A1 (collagen type II alpha 1 chain)
- COL6A1 (collagen type VI alpha 1 chain)
- COMP (cartilage oligomeric matrix protein)
- CREB1 (cAMP responsive element binding protein 1)
- CTLA4 (cytotoxic T-lymphocyte associated protein 4)
- CTNNB1 (catenin beta 1)
- DKK1 (dickkopf Wnt signaling pathway inhibitor 1)
- DLX2 (distal-less homeobox 2)
- DLX3 (distal-less homeobox 3)
- DVL1 (dishevelled segment polarity protein 1)
- E2F1 (E2F transcription factor 1)
- EDN1 (endothelin 1)
- F3 (coagulation factor III, tissue factor)
- FGF2 (fibroblast growth factor 2)
- FGF9 (fibroblast growth factor 9)
- FOSB (FosB proto-oncogene, AP-1 transcription factor subunit)
- FOXO1 (forkhead box O1)
- FST (follistatin)
- FSTL3 (follistatin like 3)
- GDF11 (growth differentiation factor 11)
- GDF5 (growth differentiation factor 5)
- GDF6 (growth differentiation factor 6)
- GDF7 (growth differentiation factor 7)
- GREM1 (gremlin 1, DAN family BMP antagonist)
- HABP2 (hyaluronan binding protein 2)
- HFE (homeostatic iron regulator)
- HIF1A (hypoxia inducible factor 1 subunit alpha)
- HJV (hemojuvelin BMP co-receptor)
- HMGB1 (high mobility group box 1)
- HTRA1 (HtrA serine peptidase 1)
- IBSP (integrin binding sialoprotein)
- ID1 (inhibitor of DNA binding 1)
- ID2 (inhibitor of DNA binding 2)
- IGF1 (insulin like growth factor 1)
- IGHG1 (immunoglobulin heavy constant gamma 1 (G1m marker))
- IL11 (interleukin 11)
- ILK (integrin linked kinase)
- INHBA (inhibin subunit beta A)
- ITGAV (integrin subunit alpha V)
- ITGB1 (integrin subunit beta 1)
- ITGB3 (integrin subunit beta 3)
- JUN (Jun proto-oncogene, AP-1 transcription factor subunit)
- KLF13 (KLF transcription factor 13)
- KLF9 (KLF transcription factor 9)
- MAP2K1 (mitogen-activated protein kinase kinase 1)
- MAP2K2 (mitogen-activated protein kinase kinase 2)
- MAPK14 (mitogen-activated protein kinase 14)
- MGP (matrix Gla protein)
- MIR106A (microRNA 106a)
- MIR140 (microRNA 140)
- MIR17 (microRNA 17)
- MMP13 (matrix metallopeptidase 13)
- MMP2 (matrix metallopeptidase 2)
- MSX1 (msh homeobox 1)
- MSX2 (msh homeobox 2)
- MTOR (mechanistic target of rapamycin kinase)
- NEDD4 (NEDD4 E3 ubiquitin protein ligase)
- NELL1 (neural EGFL like 1)
- NEO1 (neogenin 1)
- NF1 (neurofibromin 1)
- NFKB1 (nuclear factor kappa B subunit 1)
- NOG (noggin)
- NOTCH1 (notch receptor 1)
- NOX4 (NADPH oxidase 4)
- NR0B2 (nuclear receptor subfamily 0 group B member 2)
- NRAS (NRAS proto-oncogene, GTPase)
- NRP2 (neuropilin 2)
- PBOV1 (prostate and breast cancer overexpressed 1)
- PCSK5 (proprotein convertase subtilisin/kexin type 5)
- PDLIM7 (PDZ and LIM domain 7)
- PIK3CG (phosphatidylinositol-4,5-bisphosphate 3-kinase catalytic subunit gamma)
- PLXNA2 (plexin A2)
- PRKACA (protein kinase cAMP-activated catalytic subunit alpha)
- PTEN (phosphatase and tensin homolog)
- PTGER2 (prostaglandin E receptor 2)
- PTH (parathyroid hormone)
- PTHLH (parathyroid hormone like hormone)
- RARG (retinoic acid receptor gamma)
- RB1 (RB transcriptional corepressor 1)
- RELA (RELA proto-oncogene, NF-kB subunit)
- RGMA (repulsive guidance molecule BMP co-receptor a)
- RUNX2 (RUNX family transcription factor 2)
- SHH (sonic hedgehog signaling molecule)
- SLC6A1 (solute carrier family 6 member 1)
- SMAD1 (SMAD family member 1)
- SMAD4 (SMAD family member 4)
- SMAD5 (SMAD family member 5)
- SNAI1 (snail family transcriptional repressor 1)
- SOST (sclerostin)
- SP7 (Sp7 transcription factor)
- SPP1 (secreted phosphoprotein 1)
- TGFB1 (transforming growth factor beta 1)
- TGFB2 (transforming growth factor beta 2)
- TGFB3 (transforming growth factor beta 3)
- TLR2 (toll like receptor 2)
- TNF (tumor necrosis factor)
- TNFAIP6 (TNF alpha induced protein 6)
- TNFSF11 (TNF superfamily member 11)
- VDR (vitamin D receptor)
- VEGFA (vascular endothelial growth factor A)
- WFIKKN1 (WAP, follistatin/kazal, immunoglobulin, kunitz and netrin domain containing 1)
- WFIKKN2 (WAP, follistatin/kazal, immunoglobulin, kunitz and netrin domain containing 2)
- WNT3A (Wnt family member 3A)
- WNT4 (Wnt family member 4)
- XIAP (X-linked inhibitor of apoptosis)
- YY1 (YY1 transcription factor)
